hsa-miR-373
Homo sapiens, Harmonizome dataset TargetScan Predicted Conserved microRNA Targets

microRNA 373. microRNAs (miRNAs) are short (20-24 nt) non-coding RNAs that are involved in post-transcriptional regulation of gene expression in multicellular organisms by affecting both the stability and translation of mRNAs. miRNAs are transcribed by RNA polymerase II as part of capped and polyadenylated primary transcripts (pri-miRNAs) that can be either protein-coding or non-coding. The primary transcript is cleaved by the Drosha ribonuclease III enzyme to produce an approximately 70-nt stem-loop precursor miRNA (pre-miRNA), which is further cleaved by the cytoplasmic Dicer ribonuclease to generate the mature miRNA and antisense miRNA star (miRNA*) products. The mature miRNA is incorporated into a RNA-induced silencing complex (RISC), which recognizes target mRNAs through imperfect base pairing with the miRNA and most commonly results in translational inhibition or destabilization of the target mRNA. The RefSeq represents the predicted microRNA stem-loop. [provided by RefSeq, Sep 2009] (NCBI Entrez Gene Database, 442918)

Link: http://www.targetscan.org/cgi-bin/targetscan/vert_70/targetscan.cgi?mirg=hsa-miR-373
Set type: microRNA
Association: target gene-microRNA associations predicted using conserved miRNA seed sequences
Measurement: association by computational motif search

Genes (836):
CROT SASH1 MCCD1 ASF1A VDR A1CF TGFBR2 PRDM4 KDM1B CD44 PHKA1 EEIG2 PDIK1L HIF1AN STK17B DYRK4 MARCHF5 PLEKHS1 TSEN34 TMEM170B GPM6A MPC1 LATS2 ASF1B ELAVL2
UBE2B ZC3H13 ZNF292 MTCH2 NHLRC2 PARP8 FGD4 LRIT1 PRDM8 TOX SETBP1 CUX2 DDHD1 ZNRF3 LRP2 TIPARP TMTC2 SI TWF1 ZNF473 RELA MBD2 EDNRB RDX PBX3
ST3GAL5 RASSF2 ATF6B LHX6 UNC80 GALNT3 ZBTB5 RSBN1L C9orf72 LEFTY1 DPP8 LAMA3 LEFTY2 DYNLT3 ISM2 BTG1 SLC14A1 SNRK RAD18 ASAP1 ACTR8 KAT2B TRIM66 NR2C2 MTUS1
RSRC2 RAB11FIP5 DCAF12 RPS6KA3 POLK SSX2IP GPR6 DCX ARHGAP30 JPT1 PAK5 DUSP2 IRF2 RRAGD NFIB RSBN1 SYDE1 RGMA CMTR2 ZBTB11 BCL6 PIP4K2A TRIP11 SHROOM1 DENND5B
PHC3 MYCN EXPH5 TMEM100 RAB22A GNPDA2 FOXO3 ITFG1 RBL1 STRIP2 REST GPR12 IRAK4 ATAD2 ZNF260 FAM219B C2orf69 CYP26B1 AHNAK PLCL1 LCOR NCOA7 PCGF5 TNRC18 ANKRD50
HIPK3 AKAP5 TIMP3 AK2 USP24 WDR37 WDR26 MKNK2 FZD3 NFYA MKRN1 POPDC1 VLDLR CXCL14 TAGAP PTPDC1 IRF9 USP42 PKD2 ITGB3 PLAGL2 VSX1 TRIM36 SENP1 UBE2W
RGMB PRRG1 OTUD1 PPARA MSANTD4 UNK MFN2 ARID5B MED12L E2F5 NOL4L AMER2 TET1 PDCD4 E2F7 HMBOX1 BNIP3L TP73 SYNPO2 PRR16 PFKP ARHGEF17 CDCA7 STX16 RNF180
ZNF597 ACBD5 ANO6 INTS6 TLCD3A FYCO1 MNT ZNF566 RALGDS FBXL4 ZFYVE26 EIF2S1 LCORL TRAPPC14 ITPRIPL2 ECT2 TFAP4 ACSL6 CFL2 RYR2 AHR LYST DCAF7 IFNLR1 ZNF367
MAP3K2 HS3ST4 SRSF12 SAR1B UBN1 GPR146 NPAS3 ADRB1 SLITRK3 NR2E1 IPO7 DNAJA2 DMTF1 TIAM1 DERL2 PGBD5 SYNC SPOP BCL6B NR4A2 SNX9 SLAIN2 MLLT6 ISM1 GGACT
RNF6 PPP3R1 SLC33A1 GNG12 OXR1 SAMD12 HNRNPUL2 GOLGA1 WDCP LUC7L2 HAUS8 PLEKHA3 BARX2 C3orf18 ZBTB7A CXCL12 FGD5 FRMD4B GALNT17 CHN2 ARHGEF10 MCL1 RBMS2 FOXL2 CNN1
SPOPL ZFPM2 PBK ARHGEF3 KIF26B ST3GAL1 EGLN1 KPNA2 NHSL3 UBE2Q2 GPR180 MXD1 MINK1 SHCBP1 MEF2C ITGB8 KCNJ8 PRRT2 SIK1 IQSEC1 ESR1 HCFC2 SUCO EMSY SYTL4
SPRYD3 DRD1 LHX8 ZNF25 GUCY1A1 JRKL LMO3 SOS1 SMAD2 TAPT1 ZMYND11 ZNF2 ZNF800 LCLAT1 SRPRB CDC23 ZBTB33 SLC22A23 NTN4 FOXJ3 PAG1 QTMAN KMT5C EFCAB5 SNX21
KLF3 ZBTB44 MYO1D SS18L1 SCN5A RELL1 SLC39A6 TMUB2 MRPS25 CYBB PAM ZBTB21 C2CD2 TCF7L1 TSHZ2 CTSA MARCHF8 TCEAL1 GDF11 PTCHD1 LEF1 TNKS2 CORIN TMEM123 KIAA1549
TSHZ3 SUV39H1 TP53INP1 SDC1 FSTL5 ST8SIA2 FOXF2 REEP3 HAUS6 SLC40A1 RPS6KA6 RAB8A SNX8 WDR20 GNB5 CDC40 IKZF2 WFS1 NHLH2 ADAMTS18 PALS1 CELF2 CIPC STXBP5L GOLM2
YTHDF3 UBE2J1 FBXO11 CRIM1 LYSMD3 PPP6C SMARCC2 POLQ NECAP1 ARL4C SKIDA1 TAOK2 ANKRD13C AFF2 KCNMA1 SCD5 PCDH7 SNX5 RTN1 NR2C1 METAP1 RPS6KA1 TLX1 CEP128 SLC16A6
CLIP4 TMCC1 CHAF1A ARHGEF7 RECK IGDCC3 PIGA TXNIP GPR137C SLC46A2 HLF PRMT6 KMT2C KLHL28 FZD6 TOX3 TMEM64 RASGEF1A PHACTR4 TRAPPC2 GALNT10 ERICH3 RNLS EPHA2 ZC3H12C
BRMS1L USP53 IRAK2 SH2D5 MFAP3L ABHD3 CMPK1 TARDBP ZDHHC8 ABCA1 RABEP1 RND3 IMPG2 CXCL8 UNKL TNFAIP1 TRIM44 MMP24 DCUN1D1 ZNF12 RAPGEFL1 TP63 ZNF697 SLC16A9 RSF1
NFATC3 ULK1 GAB2 ARID4B SYAP1 ADAM9 ESRP1 POU6F1 RB1CC1 CORO2B CRTC2 RAD23B PRDM16 ZNFX1 RAPGEF2 SRCIN1 MBNL2 PDCD1LG2 ERI1 ITGB4 SLC16A12 ZFTA SLC35E1 PTPN21 RBM25
RNF38 HNRNPUL1 JAZF1 ASXL2 APP POLR3G RORB QSER1 BICRAL MTF1 RNF216 TRIM8 NEK9 SQSTM1 ZNF148 SLC46A3 NKX3-1 TLE4 NHLRC3 BORCS7 MYT1L TUSC3 MICAL3 RHOC SYDE2
ELOA PPP1R37 CCDC88A STK38L PLSCR4 LRP8 MBNL1 INO80 YOD1 TRPS1 FAT4 ZNF362 TANC2 SLC25A27 AJUBA UVRAG ARID4A AKTIP MEX3A PKN2 ZFPM1 HDAC4 CDK19 BAMBI ZKSCAN1
PTGDR LMX1A SLC49A4 MAP3K1 HOOK3 TRPV6 GDA BCL11B CDK2 MYLK ORMDL3 SCN2A MIER3 CYBRD1 OTUD7B P2RX4 RIMKLA BNC1 PFN2 TRIM2 PAFAH2 HOXB13 ARHGAP29 UPF3A SLC22A5
DKK1 TXLNA TMEM25 FAM78A CUL3 RAB5C MCM3 RGL1 CAMTA1 PKD1 ZBTB9 NELFE PHLPP2 ZBTB43 FOXJ2 TVP23B ATP2C1 GLIS3 SAMTOR PHYHIPL CCND2 OCRL RBM33 TMEM167A SLC2A4
ANKRD54 RAPGEF5 CC2D1A CPEB3 MSL1 SETD7 DPP3 FMNL3 KPNA1 ARHGEF18 AKT1 ZNF180 DAZAP2 ASH1L TET3 IRX4 KIF3B ZNF385A FAM117A SPRED1 OSTM1 UBASH3B FGF9 PURB FRMD4A
GLS HP1BP3 ZRANB1 ARHGAP24 BSCL2 TNS1 RAB6A KREMEN1 MARK2 TET2 ZNF512B HOXB3 INO80D CPEB2 OSBPL5 ENDOD1 DCDC2 AGFG2 RPS6KA2 PDK3 NFIA RHO PSD3 MIGA2 BMPR2
B4GALT6 ACTR1B RETREG3 WIPF2 DNAJC27 HIVEP2 ARL4A SYNRG ANAPC16 BLCAP ABRAXAS2 MAP3K14 APBB2 BAHD1 TBC1D8B LRP4 MIB1 CCNJ SYT14 CREBRF TBCEL EPHA5 TOB2 TESK2 CDV3
EZH1 RAB11A IRF2BP2 PPP1R10 TRHDE NR2F2 BCL7A SLC6A9 DPYSL5 KLHL18 NEUROD4 PHF6 ARX MAP3K11 TRIR ERO1B TVP23C USP46 ZBTB41 TUSC2 WEE1 AGO1 KLF12 WDR45 PLAG1
MAP1B KANSL1 MTMR3 TCF20 SIPA1L3 NAPEPLD FBXO41 ASB1 ZBTB18 PRKACB UBE2R2 OSBP2 HK1 KLHL15 TTPAL UBE3A PSEN1 DGKE ALKBH5 GIGYF1 NCOA3 CYB561D1 SLC6A15 CFAP44 KDM2A
CCND1 TRERF1 PPP1R9A NRARP SIRPA CPEB4 PXYLP1 NR4A3 ATG7 AP1M1 CRK SNX30 ABI2 EFNB3 GATAD2B CUX1 TTC9 MYRF E2F2 ZBTB47 CAMSAP1 TBC1D20 ZFHX4 ANKRD52 PPARGC1B
VEGFA ERBB4 FEM1C E2F1 TP53INP2 RUNX3 SNTB2 CNNM3 TTC33 UTP25 CORO2A HS2ST1 PEAK1 CREB5 ALX4 DNAJC9 ZNF436 JOSD1 FOXP1 ZFP91 AEBP2 ELK4 RUBCN SP3 ZFP3
APC ZMYM2 STK40 INHBB TRAFD1 BLTP3A NNAT SBF1 EIF5 PTPRD HMGXB3 OPCML KSR2 ZNF862 HEG1 CERS6 FBXO10 MYBL1 UBN2 FNDC3A AGAP2 PLXNA1 SLC9A2 CREB1 IP6K1
CDC25A EFNB2 ATXN7L1 PCBP3 LYPD6 KLF13 LARP4 FOXK2 TAL1 KMT2A TNRC6B BCL11A PDLIM5 PLEKHM1 HAPSTR1 PLCXD3 TENT5C PAK2 TAOK1 BCAT1 ANKRD13B LIF GRHL2 ZNF518A GPC6
EPHA7 RAB11FIP1 MBNL3 YPEL2 RUNX1 SLC24A2 ABL2 KIAA0513 ACVR1C LYRM2 DCUN1D5 POU2F1 AAK1 SCRT2 ATP2B2 CADM2 VAPA CDH6 NUFIP2 BNC2 EIF4B DLGAP2 SBNO1 ZFX NALF2
TNRC6C PAN3 AGPS GFAP ZNF652 ZNF236 IGF2BP1 KCNA1 ETV1 FAM168B ATXN1 DCANP1 GATC UHMK1 BTBD7 RUNX2 E2F3 SLC38A1 SEC62 FRS2 MAML1 HIP1 ZCCHC24 NLGN2 EEIG1
ST8SIA3 BCL2L11 PRRX1 PIK3R3 CTDSPL MDM4 RORA HIC2 ZDHHC9 BTBD9 LONRF2
